Isovaleric Aciduria
Rattus norvegicus, PathWhiz, Enrichment Map gene sets

Identifier: PW000091
Note: members projected from human orthologs

Genes (26):
Abat, Bckdhb, Aox1, Dld, Aldh6a1, Pccb, Bckdha, Hibch, Mccc2, Hmgcl, Hmgcs2, Echs1, Acadsb, Hsd17b10, Dbt, Bcat1, Auh, Acads, Ivd, Oxct1, Acadm, Mccc1, Aldh2, Acaa2, Hibadh,
Acat1
